# WAY-635461

Organism: Homo sapiens
Source: Probes & Drugs

Targets (8):
- ALDH1A1 (aldehyde dehydrogenase 1 family member A1): biochemical pActivity 5.1
- KMT2A (lysine methyltransferase 2A): biochemical pActivity 4.7
- L3MBTL1 (L3MBTL histone methyl-lysine binding protein 1): biochemical pActivity 4.85
- MAPK1 (mitogen-activated protein kinase 1): biochemical pActivity 4.45
- MAPT (microtubule associated protein tau): biochemical pActivity 4.7
- MEN1 (menin 1): biochemical pActivity 4.7
- PTPN11 (protein tyrosine phosphatase non-receptor type 11): biochemical pActivity 5.95
- RORC (RAR related orphan receptor C): biochemical pActivity 5.2
